# SKNMC BONE

Organism: Homo sapiens
Source: Enrichr library Cancer Cell Line Encyclopedia
Set type: genes highly expressed in a cancer cell line relative to other lines
Resource: https://portals.broadinstitute.org/ccle/home

Genes (264):
PWWP3B, GOT1L1, SLCO5A1, SOX6, BRF2, CLN8, TRAV8-6, JPH1, KCNE3, LDB2, BCL11B, CCDC152, NKX2-2, SEMA5B, RBM11, POU3F2, ALX3, LOC254559, PAX7, CYP26B1, TRIM36, TAFA2, TEX15, GPR17, KMO,
NCKAP1L, XGY2, SOAT2, ITM2A, PHOSPHO1, CCDC171, AMER2, EWSAT1, ACTN2, PPP2R2A, IDO1, CRLF1, POU6F1, ADGRF3, MYOZ3, AMPD1, LSAMP, NYNRIN, DENND2C, EPHB3, PRAC1, SDK1, SPART-AS1, RAX, LINGO1,
DPYSL5, TAFA5, BDP1, ADRA1D, ADGRA2, CCK, PTH1R, SLC30A3, PAPPA, PENK, CYYR1, TMEM71, LRFN5, PPFIA3, SLC25A30, EPHA3, L1TD1, PDE1B, NKX6-1, ADGRA1, LOC100506259, SLC17A7, EPB41, MDFI, BRINP1,
KRT27, CYP7B1, CNTNAP2, C7, TRAV6, ASIP, TEAD2, TTLL6, SYNGR4, SAG, HOXD13, CPB2, NPY1R, DCHS1, ERICH5, ATP2B3, ART3, KDSR, PROK2, PHF20L1, CTCFL, TSHZ3, OLFML3, POU3F1, SCNN1G,
POU4F2, NPY5R, GALNT17, RFTN2, GAS1, DLG2, GALNT13, TRPM4, SAMD11, BTBD17, HAP1, EBF3, CALCB, POP1, LOC283392, FAT4, KASH5, EMCN, ADCY5, RIDA, MFAP4, TNS1, DUSP26, UBE3D, VIRMA,
SLITRK3, LRRC4, ABHD6, PLPPR3, SOX18, OTX2-AS1, SNX18, FCGRT, DIPK1C, ACACB, C3AR1, NPW, EDNRA, GRP, PTPN5, CDH23, LOC100505573, CACNA1I, TSPAN11, UMPS, SLC30A5, SEC22A, TSPEAR, PRRX2, KALRN,
CACNB2, LOC100192378, HS3ST4, LOC253962, CCDC8, PGLYRP2, TG, IGF1, HECTD4, KCNAB3, XG, SH3GL3, ENPEP, FOXP2, KRT25, MAB21L3, CIB4, LHX9, LOXHD1, LOC100131138, FAM171A2, RHBDD3, MAPT, CPNE4, OLFM2,
NDST4, PCGF3, CYP4F22, PCDH17, GRIK3, EGFLAM, NSD3, MROH2A, CBX8, TMEM132B, GFRA2, IL11RA, JAKMIP2, KCNN1, CLSTN2, NCAM2, BHLHE22, TFAP2B, ZFHX4, LOC100506013, APCDD1, ZIC5, TRAV13-2, CACNA1G, LRRC4B,
ELOC, ARC, HOTAIR, PTGER3, ADRB3, OLFML1, LINC02716, CD99P1, QRFPR, CRABP1, FAM181B, DRD1, PALM3, TGFB3, KANK3, ALPL, SIAH3, MAFB, NR0B1, ZXDC, LOC100505960, GYG2, NGFR, TNNI3, HOXD11,
NEXMIF, ATP6V1G3, MRO, KCNA2, PPP1R1A, CACNA1H, MEIS1, LSM1, HS3ST2, TMEFF2, NUDT10, MYOM2, CARHSP1, LONRF1, THAP2, IGSF21, C6, FBN3, ADRB1, GSTM5, UBE2W, LIPI, GPAT4, GRM2, LOC100506331,
TMEM70, LOC284600, CRYGS, NAALAD2, CUX2, TRMT9B, LOC100505710, HOXB13, PLAC8L1, FLRT1, STAU2, ZKSCAN2, DIRC3, KRT12
